# PROX2 (prospero homeobox 2)

Organism: Homo sapiens
Source: ChEA3 tissue library, breast
Content: genes co-expressed with the factor in samples of this tissue

Co-expressed genes (300):
UBQLN4P2, UBE2Q2P1, RP11-32B5.5, AC098828.3, TIPE1, ZNF33CP, UBE2Q2P16, RP11-319C21.1, RP11-550A9.1, AHCYP3, RP4-635A23.4, GRAMD4P5, CST9LP1, RBM22P13, GJA6P, HMBOX1, RP11-136I14.3, RPL21P116, AC110299.5, RP11-241K18.2, RP11-810O3.2, CDY1, SNRPCP1, CTD-2017C7.3, IGHV1-14,
CAV2, RP11-214J9.1, GDAP1L1, TEX11, AC092651.1, RPL12P34, RSU1P2, AC013470.6, RP11-346E8.1, RP1-37E16.12, RP1-153P14.3, RP11-192M23.1, ZKSCAN5, WASHC2FP, RP6-43L17.1, GIMD1, REC8, GAPDHP75, EEPD1, RP11-256K7.1, TSACC, ZNF540, GNL3, BTN3A1, MRPL49P1,
RP11-144G6.13, KRTAP24-1, PDZD9, HMGB1P20, RP11-713H12.1, AL031664.1, CTD-2290C23.1, CYP4F25P, OR4E1, COX7A2P2, SHCBP1L, ZNF652P1, SLC8B1, PLEKHM3, LINC00933, GABRB2, AC007238.1, TFAMP2, IMPG2, IL2RA, AC125232.1, RPL34P34, ZNF273, ZNF649, RP11-328C8.2,
SHISAL2B, RPL21P13, AC004938.5, RPL7AP58, VPS28, C1orf141, DPRXP1, USP47, MRPS31P5, SERPINE3, RP11-144L1.8, RP11-90O23.1, RP11-771F20.1, NDUFAF1, MRGPRX1, RFTN1P1, RPL23AP19, DNAJB7, RPL31P28, RPL7AP11, GAPDHP28, FAM227A, PABPC1P5, RP11-166B14.1, CTD-2542C24.2,
TMPRSS7, RPL7AP4, ZNF680P1, AC006499.2, CLUHP11, RP11-696L21.2, RP11-242C24.2, RP11-475E11.2, RP3-453I5.2, SEPTIN7P7, UCP3, POC1B, FSCN1P1, ICAM3, GRID1, DRC5, TBX6, RP11-77K12.7, RPL3P10, RPS2P44, RPL3P13, RPL9P3, TENT5C, CTD-3018O17.6, FCRL3,
AC019129.1, HSP90AA2P, PLA2G7, RP11-428L21.2, ZNF678, EEF1B2P1, RPL3P8, LYN, TBCK, RPL29P25, RP11-959F10.5, SUMO2P20, RP1L1, ZCCHC2, CSRNP1, RPL7AP30, RP11-346D6.4, RPL3P3, KRT32, RPL36AP51, TWF2, IGLL3P, TSSK3, TMEM150B, AC007679.1,
SEPTIN7P6, FGFR1OP2P1, RP11-115L11.1, ZNF781, IDSP1, DBF4B, AMYP1, TEFM, TFEB, C12orf60, CTD-2158P22.1, GS1-393G12.13, BATF, PABPC1P3, RP11-392P7.1, ODAD4, HSPD1P2, SRL, TLR3, DSG4, RPL7AP71, NDUFB4P11, RPL7AP26, CYP3A43, RPL7AP14,
ACTR3BP2, GUSBP5, RPS2P24, ZNF717, PABPC1P7, CTA-215D11.4, MTPAP, NOL12, RP11-288H12.3, BCRP2, RP11-45H22.1, BTNL8, RORA, ZFAND2B, RPL3P12, C4orf33, RMND5A, RPL9P32, ZNF782, KIF19, SYDE2, RP13-15M17.1, RPS2P35, RPL9P18, SLFN5,
TSC22D2, ZSCAN20, HSP90AA4P, ZNF728, TNIP3, GLYCTK, HNRNPH1P1, TCEANC, WBP2NL, WNT9B, DUTP2, AC004129.9, LRRC49, TMEM220, GMEB1, CCDC160, EEF1A1P13, CPO, RBKS, SLC6A20, TRPM1, PABPC1P4, PEBP1P2, AP000343.1, SNRNP48,
GAPDHP32, NARS1, PABPC3, RPL9P30, KBTBD12, RPS6P25, STARD6, KB-67B5.12, RPL9P28, ANAPC1, OPRM1, IGHVII-23-1, RP3-347M6.1, FAM229A, MRLN, FBXL6, CYTH1, AL365181.1, IL11RA, KRR1, RP11-16L9.1, PABPC1P2, PPP1R36, RAET1K, NLRC3,
GPR21, PNPLA6, CABP4, GRM1, UNC13C, GAPDHP23, AC108925.1, CTD-2213F21.1, BLOC1S4, EEF1B2P3, FAM193A, GCFC2, MED6, LRRC10, NXNL1, GAPDHP70, CATSPER2, AC016734.2, FBXO40, ZNF891, NPM1P51, MPHOSPH10, RP11-10F11.2, CLECL1, RP1-182O16.2,
INTS11, OSBPL3, RSPO1, PKIG, RPL17P33, RP11-280O24.3, RGS13, CORIN, AC073900.4, RP3-486D24.1, FDPSP7, RP11-229M1.2, PABPC1P1, GIMAP5, SMIM35, ZDHHC11B, RP3-405J10.2, RP6-22P16.1, CTC-329H14.1, OTUD4P1, FUT2BP, HM190170.1, RASGRP3, RP11-820K3.3, AC073264.10
